Organism: Homo sapiens
Source: Enrichr library MAGMA Drugs and Diseases
Set type: genes mapped to variants associated with a trait
Resource: https://github.com/nybell/drugsets/tree/main/DATA/GENESETS

Genes (15):
ABCB1, BACH1, CYP1A2, CYP2B6, CYP2C19, CYP2C8, CYP2C9, CYP2E1, CYP3A4, GSTP1, MAFK, NOS2, NR1I2, TNF, XPO1

Gene list: Tuberculosis
